Organism: Homo sapiens
Source: Enrichr library DepMap CRISPR GeneDependency CellLines 2023
Set type: genes whose CRISPR knockout reduces the fitness of a cancer cell line
Resource: https://depmap.org/

Genes (455):
AARS2, AASDHPPT, ABHD11, ACAD9, ACTR3C, ADSS2, AHCYL1, AIFM1, AKIRIN1, AKT1, ANXA13, ARF1, ARID2, ARPC2, ASH2L, ASIC1, ASPM, ATAD2, ATAD3A, ATAD3B, ATMIN, ATP1B3, ATP5ME, ATP5MG, ATP5MK,
ATP5PF, ATP5PO, ATXN10, AURKAIP1, BAP1, BAZ1B, BCS1L, BET1, BIRC6, BRPF1, BTAF1, C18ORF21, C1QBP, CAB39, CAD, CARM1, CCND2, CDIN1, CDK6, CDS2, CEP85, CEPT1, CHCHD3, CHTOP, CIMAP3,
CIMIP2A, CITED4, CMC1, COA5, COA7, COQ2, COQ3, COQ5, COQ7, COX10, COX11, COX14, COX4I1, COX5B, COX6B1, COX6C, CPAMD8, CPAP, CS, CXXC1, CYC1, CYFIP1, DARS2, DCP2, DDX19A,
DDX28, DEFB135, DEPTOR, DIP2B, DLST, DLX3, DMAC2, DNAJC30, DNLZ, DOT1L, DPCD, DPY30, EAF1, EARS2, ECSIT, EEF1A1, EHMT2, EIF3K, EIF3L, EIF4H, ELAVL1, EMC1, ENPP2, ERAL1, EXT1,
FAF2, FAM50A, FARS2, FASN, FASTKD5, FBXL12, FCGR1A, FDX1, FER1L6, FH, FIS1, FOXK1, FOXO3, FOXRED1, FPGS, GATB, GATC, GCN1, GET1, GET4, GFM1, GFM2, GLRX5, GOLGA6D, GOLGA8N,
GOLT1B, GPAT2, GRSF1, GTPBP10, GTPBP8, HARS2, HAS2, HCCS, HIGD2A, HNRNPA1L2, HSD17B10, IBA57, IER3IP1, IMMT, INSIG1, INTS4, ISCA1, KDM8, KLHL38, KMT2A, KMT2B, KPNA2, KRT8, KRTAP10-1, LAMTOR1,
LAMTOR4, LARS2, LCE1F, LCE2C, LDAH, LDLR, LEMD2, LENG8, LIG3, LMBR1L, LRRC37A2, LSM14A, LUC7L2, MAD1L1, MAPKAP1, MARCHF5, MARCHF6, MBTD1, MCAT, MCMBP, MED7, MEN1, METTL1, METTL17, MICOS10,
MICOS13, MIMS1, MIOS, MRE11, MRM2, MRM3, MRPL11, MRPL12, MRPL14, MRPL15, MRPL16, MRPL17, MRPL18, MRPL19, MRPL2, MRPL20, MRPL22, MRPL23, MRPL24, MRPL28, MRPL3, MRPL40, MRPL42, MRPL44, MRPL46,
MRPL47, MRPL48, MRPL50, MRPL51, MRPL52, MRPL54, MRPL58, MRPL9, MRPS15, MRPS17, MRPS18B, MRPS2, MRPS25, MRPS26, MRPS27, MRPS28, MRPS30, MRPS31, MRPS33, MRPS35, MRPS6, MRPS7, MRPS9, MT1A, MT1X,
MTERF4, MTFMT, MTG1, MTIF2, MTO1, MTRF1L, MTSS1, MYG1, MZT2A, NARS2, NASP, NCKAP1, NDUFA1, NDUFA13, NDUFA2, NDUFA3, NDUFA6, NDUFA7, NDUFA8, NDUFA9, NDUFAF3, NDUFAF7, NDUFB1, NDUFB11, NDUFB4,
NDUFB5, NDUFB6, NDUFB8, NDUFC1, NDUFS1, NDUFS2, NDUFS3, NDUFS7, NDUFV1, NDUFV2, NFU1, NGRN, NIPBL, NISCH, NME6, NOA1, NOSIP, NPM1, NRDC, NSMCE2, NSUN4, NUBPL, NUP58, NXT1, OR10A4,
OR10C1, OR1L6, OR2C3, OR2H1, OR4B1, OR4C15, OR4N2, OR5M11, OR5T2, OR6C6, OR7D4, OR7G2, OR8K5, ORC3, PARL, PARS2, PCNT, PDCD5, PDE12, PDSS1, PHF12, PIK3CA, PITPNB, PITRM1, PNISR,
POC1A, POLG, POLG2, POLR2M, POU5F1B, PPA2, PPIAL4G, PQBP1, PRKAR1A, PRORP, PRPF39, PTCD1, PTDSS1, PTK2, PTTG1, PYM1, PYURF, QRSL1, RAB10, RABL2A, RANBP1, RARS2, RBFA, RBIS, RBM5,
RBSN, RCC1L, REV3L, REXO2, RICTOR, RMDN3, RMND1, RNASEK, RNF139, RNF168, RPL13A, RPL15, RPL21, RPL23A, RPL35A, RPL36A, RPL6, RPL7L1, RPRD1B, RPS10, RPS2, RPS6KB1, RPSA, RPUSD3, RPUSD4,
RRAGA, RRAGC, RRN3, RTN4IP1, RTTN, SACK1A, SCO2, SCYL1, SDHA, SDHB, SEC62, SETD2, SETDB1, SINHCAF, SLC25A26, SLC25A5, SLC2A1, SLC30A9, SLC31A1, SLC39A9, SLC4A7, SLIRP, SMAD4, SMARCA4, SMG1,
SNRPD3, SPRR1B, SQLE, SRD5A3, SREK1, SSBP1, STOML2, STRIP1, SURF4, TADA2A, TADA2B, TADA3, TAF5L, TATDN1, TCERG1, TEFM, TFB1M, THRAP3, TIMM17A, TIMM50, TIMM8A, TIMMDC1, TM2D2, TMA7, TMEM167A,
TMEM242, TMEM41B, TMSB10, TNFRSF11B, TRAPPC13, TRIB1, TRIM43, TRIM49D1, TRMT10C, TRMT6, TRMT61A, TRNAU1AP, TRUB2, TSEN34, TSFM, TUFM, TWF1, TWIST1, TWNK, TYW2, UBA5, UBE2G2, UBE2J2, UBL4B, UFC1,
UFL1, UFM1, UMPS, UNC50, UQCC1, UQCRB, UQCRQ, USE1, VDAC2, VPS13A, VPS29, VPS45, VPS54, VTI1B, WARS2, WASHC5, WDR36, WDR59, WDR70, YES1, YIPF5, YME1L1, YWHAG, ZDHHC11, ZFP69,
ZNF486, ZNF572, ZNG1A, ZRANB2, ZSWIM8

Gene set: HGC-27
